# Osteoglophonic dwarfism

Organism: Homo sapiens
Source: DisGeNET, all sources
Class: Congenital Abnormality

Score 0.3 or more (1):
FGFR1

Score below 0.1, mostly text-mined (99):
- PIK3CA (phosphatidylinositol-4,5-bisphosphate 3-kinase catalytic subunit alpha)
- PIK3CB (phosphatidylinositol-4,5-bisphosphate 3-kinase catalytic subunit beta)
- PIK3CD (phosphatidylinositol-4,5-bisphosphate 3-kinase catalytic subunit delta)
- PIK3CG (phosphatidylinositol-4,5-bisphosphate 3-kinase catalytic subunit gamma)
- HIF1A (hypoxia inducible factor 1 subunit alpha)
- AKT1 (AKT serine/threonine kinase 1)
- MAPK1 (mitogen-activated protein kinase 1)
- VEGFA (vascular endothelial growth factor A)
- CASP3 (caspase 3)
- CASP9 (caspase 9)
- EPHB2 (EPH receptor B2)
- SLC1A2 (solute carrier family 1 member 2)
- SOD1 (superoxide dismutase 1)
- ANGPT1 (angiopoietin 1)
- ANGPT2 (angiopoietin 2)
- ANXA2 (annexin A2)
- BIRC5 (baculoviral IAP repeat containing 5)
- AQP4 (aquaporin 4)
- BCL2 (BCL2 apoptosis regulator)
- BDNF (brain derived neurotrophic factor)
- CASP1 (caspase 1)
- CASR (calcium sensing receptor)
- CAT (catalase)
- CBS (cystathionine beta-synthase)
- CRK (CRK proto-oncogene, adaptor protein)
- MAPK14 (mitogen-activated protein kinase 14)
- DDIT3 (DNA damage inducible transcript 3)
- ELK1 (ETS transcription factor ELK1)
- EZH2 (enhancer of zeste 2 polycomb repressive complex 2 subunit)
- PTK2B (protein tyrosine kinase 2 beta)
- FGFR3 (fibroblast growth factor receptor 3)
- FGFR2 (fibroblast growth factor receptor 2)
- FKBP3 (FKBP prolyl isomerase 3)
- GABPA (GA binding protein transcription factor subunit alpha)
- GLRX (glutaredoxin)
- GRIN2A (glutamate ionotropic receptor NMDA type subunit 2A)
- GRIN2B (glutamate ionotropic receptor NMDA type subunit 2B)
- CXCL1 (C-X-C motif chemokine ligand 1)
- HMGB1 (high mobility group box 1)
- HSPA5 (heat shock protein family A (Hsp70) member 5)
- ID2 (inhibitor of DNA binding 2)
- IL1B (interleukin 1 beta)
- IL6 (interleukin 6)
- IL10 (interleukin 10)
- CXCL10 (C-X-C motif chemokine ligand 10)
- MBP (myelin basic protein)
- MMP2 (matrix metallopeptidase 2)
- MMP9 (matrix metallopeptidase 9)
- NFE2L2 (NFE2 like bZIP transcription factor 2)
- NOTCH1 (notch receptor 1)
- OCA2 (OCA2 melanosomal transmembrane protein)
- SERPINE1 (serpin family E member 1)
- SERPINF1 (serpin family F member 1)
- FXYD1 (FXYD domain containing ion transport regulator 1)
- PTEN (phosphatase and tensin homolog)
- CCL2 (C-C motif chemokine ligand 2)
- TEK (TEK receptor tyrosine kinase)
- THBS1 (thrombospondin 1)
- TNF (tumor necrosis factor)
- TRPC6 (transient receptor potential cation channel subfamily C member 6)
- VEGFC (vascular endothelial growth factor C)
- VWF (von Willebrand factor)
- XBP1 (X-box binding protein 1)
- AIMP2 (aminoacyl tRNA synthetase complex interacting multifunctional protein 2)
- ULK1 (unc-51 like autophagy activating kinase 1)
- BECN1 (beclin 1)
- USP8 (ubiquitin specific peptidase 8)
- MSC (musculin)
- GRAP2 (GRB2 related adaptor protein 2)
- NTN1 (netrin 1)
- RNF41 (ring finger protein 41)
- KLF2 (KLF transcription factor 2)
- SEMA3A (semaphorin 3A)
- AHSA1 (activator of HSP90 ATPase activity 1)
- RNPS1 (RNA binding protein with serine rich domain 1)
- VSIG4 (V-set and immunoglobulin domain containing 4)
- SIRT1 (sirtuin 1)
- RNF19A (ring finger protein 19A, RBR E3 ubiquitin protein ligase)
- POLDIP2 (DNA polymerase delta interacting protein 2)
- SLC25A37 (solute carrier family 25 member 37)
- TNFRSF12A (TNF receptor superfamily member 12A)
- MEG3 (maternally expressed 3)
- SPHK2 (sphingosine kinase 2)
- NEUROG2 (neurogenin 2)
- MOAP1 (modulator of apoptosis 1)
- TSLP (thymic stromal lymphopoietin)
- NEAT1 (nuclear paraspeckle assembly transcript 1)
- TSPAN33 (tetraspanin 33)
- MALAT1 (metastasis associated lung adenocarcinoma transcript 1)
- MIR132 (microRNA 132)
- MIR134 (microRNA 134)
- MIR181C (microRNA 181c)
- MIR183 (microRNA 183)
- MIR210 (microRNA 210)
- MIR29A (microRNA 29a)
- MIR30B (microRNA 30b)
- MIR133B (microRNA 133b)
- MIR377 (microRNA 377)
- C20orf181 (chromosome 20 putative open reading frame 181)

UMLS: C0432283
